Organism: Homo sapiens
Source: Enrichr library ENCODE TF ChIP-seq 2015
Set type: target genes near binding peaks of a transcription factor in ChIP experiments
Resource: http://genome.ucsc.edu/ENCODE/downloads.html

Genes (2716):
PRKAG1 RDH11 PTX3 MPV17 ZFYVE27 STAG3L3 CDCA5 CDC20B NCAPD2 MIR3676 TMX1 LINS1 IFTAP AURKA CAPN1 LOC653566 ZMAT2 REXO4 RALB MON1A MAPDA LOC440288 PMEL APLNR PGC
N4BP2L2 EVI2B EOLA2 ORC3 DNASE2 TUBB2A LOC100289361 ZNF620 BET1 GTSE1-DT ZNF488 IFIT1 GGCT ANAPC4 RHEB BCAT1 SAFB2 DUSP11 MCRIP1 TTC32 LOC100506686 ATP6V0A1 MCM3 DEF6 NFIA
MYO9A YPEL5 RBL1 TOX4 HNRNPR MTFR2 NABP1 GPATCH11 FDPS KIF15 TMEM102 TSNAX PYROXD1 PDS5A RNFT2 KPTN C6orf120 U2SURP GPX8 RPS3A KPNA6 ZNF138 PNKP TAX1BP3 AREL1
H2AC25 RNF41 BRCA1 URB2 S100PBP NR1D1 DYNC2LI1 CCT5 NAB2 DMAC2 FUT1 ZNF169 LRRCC1 CAP1 SSX5 MRPS33 CAPS2 LOC100133612 SGTA LMBRD1 BORCS5 SLC16A9 ZNF213 PHKG2 MESD
MTIF3 ENPP3 NARS1 MIR933 B4GALNT1 NFKBIB TMEM14B RLIM MINDY2 ATP5MK TFPI TATDN1 RPL22L1 TAMM41 SEPTIN7 AFG2A LARP7 LONP1 RGS2 BACE1-AS USP32 NDUFB9 LPIN1 LOC153684 CUL2
LTN1 MIS18A NFATC2IP NAMPT TRMT10C NOCT DYNLT3 WDR76 FLYWCH1 ATP5MC3 KRTCAP2 GORAB GPALPP1 TOR1AIP1 SMAD4 RPL23AP7 ATXN1L SLC30A6 WT1-AS EIF1B QPCTL BBS12 KTI12 VTRNA1-3 UGP2
LOC93622 DSCR4 LINC00254 SNHG8 C11ORF48 DMTF1 LOC170425 FIGNL1 ZNF577 HSD17B11 H4C5 FKBP15 YIPF2 KIFBP TOPORS CDK5 TREM2 RPL13AP5 TTLL5 POR PSMC3 IFI16 TLR6 PLK4 CNTROB
ADSS2 RMP64 METTL27 CENPO ENO1-AS1 AHI1-DT WFDC3 RHPN1-AS1 LOC645513 MATCAP1 PEF1 HACE1 CDK11A HNRNPH3 MTG2 BCL2A1 BTG1 ATP1A1 ZNF706 CSTA ZNF816 SBDSP1 H4C2 MMUT EFNA4
CFAP298 REXO2 ERMARD LOC441242 ECPAS EBP TRIB3 THAP7 UBE2L6 RTN4 DDX54 B3GAT3 S100G MED4 ZNF3 SUMO2 CFAP119 FTL LOC100128126 GADD45B TOMM7 RPSA CLK4 STEAP4 ZNF587
CTNNB1 PREPL BCL6 SLC30A5 STRIP1 SF3B6 IMPA1 CPNE4 PYCR2 SRGN CDK11B ZNF428 UBE2L3 SP2 EXOC6B CENPK PRTN3 TEFM STAR HTR3A SAYSD1 MIR3129 GRB2 NHP2 PDP2
NELFA MYO19 CMC1 SNORA50C CCDC71 ATAD3A TRAP1 ISL2 NSMCE1 TAF10 LINC00921 P4HA1 PTPN11 EFCAB12 NOAZFP HDAC4 DNAAF5 LOC100506810 INTS11 PGAP2 GYPE ERCC5 BUB1 ASNS ZNF571
TXNDC16 CDC42SE2 SIKE1 SLC9A8 ACBD6 MED9 H4C14 LOC340544 ZMAT1 SPTA1 LOC100129250 RPS5 MIR3189 PIAS3 SPATA4 SSX7 RNF149 HNRNPH1 NOP10 TFCP2 PLEK ATP2C1 DHX37 EMC9 ZFP69B
CCDC15 MLLT11 PIERCE2 PIP4P1 EXD2 SCLT1 ZNF280A E2F3 GABPB2 TIMM44 NDUFA11 ZNF799 SNAR-A9 TMEM14C TM2D2 LCE6A LSM10 IRF2 TAF1D DTWD2 OGT RAB3GAP2 ERLIN2 TIMM17B ODF2
LOC283481 ABHD10 SPATA41 SEC23A SESN2 CPAP DCTN2 GTSF1 OARD1 SSX1 MLH1 DYNC2I2 BRCA2 SSMEM1 EIF2AK3 MTHFD2L TBC1D17 FBXO46 CRCP GALNT10 JADE2 DPM1 OSBPL8 MAPKAP1 OSGEPL1
RBM4 RAD9B LOC285547 ZNF239 PSMA6 ZC3H15 ALKBH6 ST6GALNAC1 CCDC180 PMM1 FAN1 DDIAS DR1 SLCO1A2 RNASET2 TRPM6 LTBR RAB3A TMEM41B G6PC3 TFE3 ZNF595 STAMBP HSPA5 ADAT3
MARCHF5 ARPC4 CBX3P2 CAPZA1 HOXD11 NFU1 STAT6 QTRT2 RBPJ NXF1 LOC100506190 WDR59 CREG1 RPF1 ZC3H12C SPOCK2 SLC9B1 FAF1 NAA38 NPHP1 VPS29 RPL21P28 GM2A PEX3 UXT
UTP3 UBTF AHI1 RPS16 ECSIT TMEM120A ASB16-AS1 LEP GYPC VTRNA1-1 BFAR BICDL3P U2AF1L4 PSMD5 ZGRF1 GOLT1A DXO CFAP210 SCAND2P SMIM14 FBXO42 KEAP1 SUMO1P1 ANKRD34A LRRC56
RPL37 LOC283335 EIF3M TMEM183A LOC728752 MRPL3 ZBTB40 HSD17B7P2 RBM10 SLC6A9 IARS1 PEX12 PET100 ZNF266 CIZ1 GATD3 RPS2 MAD1L1 SNAR-A3 GCLM PER1 CHCHD4 TMEM9 NMNAT1 NFX1
VWDE TAB3 PPM1B POLI LYRM1 TMEM127 ARL15 MIR626 TXLNG TSN HIPK1 LOC100131551 NOP9 THAP5 AOPEP DNAJC11 PPIL1 RNF39 NDUFS7 TMEM63A CTBP2 SPATA13 IL20RB FAM13B LOC100505676
MYL6B CLEC16A ZNF221 DHDH SKIC8 TFG TTC4 PEX16 INTS7 STAG3L1 NAIF1 MRPL58 CLINT1 USP22 DRC3 COA4 HS1BP3 CHCHD1 PPP2R3C H2AC7 ACOX1 SRSF3 ZNF444 HSPA9 UIMC1
TM9SF2 LOC148696 FADS1 RPS24 TBC1D15 COQ10B NAA30 UBE2A ZNF44 ADNP2 APTX COX7A2 SPATS2 TMCO6 DIS3 ARNT JUN SF3B4 ARL1 CCDC14 PHC3 TARS1 POLR2J4 HAL RBM26-AS1
S100Z MRPS30 MED29 SNORD6 INO80B SCAF1 ZNF416 VMP1 PPP3CC ARMC10 BKGD PCDHB5 ANKRD1 FLJ37035 WBP2 CCDC169 DBP NCSTN ZNF548 CDC50A COQ4 INKA2 GSTP1 STRAP UBXN4
DDX19A PPP1R15B C19orf73 PIP5K1B PMM2 LOC100132356 TMEM183BP CCRL2 FCRLA NRBP1 MRPL1 UBE2F-SCLY H4C15 TIMP1 FNTA PTPRN TPD52L2 LAS1L DTWD1 ZMPSTE24 ANXA2R ANO8 LOC649395 DIMT1 CYP51A1
LPO NCAPH2 H3C14 MIR93 NADSYN1 LYSMD1 DHRS12 ICA1 INTS4 RPL24 PPM1D MIR1538 ACTB TMF1 FAM234B ARF4 BIN3 RFX2 AIFM1 COTL1 SOX30 IFT25 CTCF NDUFAF1 OGFOD2
LOC100505687 TCEA1 MEST TMEM62 SMARCA5 AFG2B SH3GL3 WDR18 RPL19 TRMT2A MKRN1 STMP1 TBX1 ARAP3 PRIM1 ARAP1 MRPS15 RNF125 RAD51B FOSL1 AGPAT1 ZNF277 OTUD7B ADAMTS6 EXOSC9
DNAJC9 ZSCAN32 DLEU2 ZNF285 MEIS1 GYPA NIF3L1 TMEM184C VAMP4 UBE2F NOP53 ZNF215 RPP14 SLTM ZC3H4 POLR1H LOC285375 FEM1B ADRM1 HOPX LINC00471 TNFRSF1A NPM3 ALPK1 SNAPC5
DHX34 CHMP3 CKAP2L GINS4 KLC4 CCDC169-SOHLH2 CTNND1 LOC100130581 GDAP2 GRPEL2 BRIX1 ZNF143 TRMT112 DDX52 ATP5MC1 ANGEL2 TDRG1 BTF3 GPATCH3 RABEP2 HBBP1 COL6A5 LOC728558 TRMT11 ANAPC7
AKIRIN1 SLC25A12 ZFPL1 RECQL5 PNPLA2 SNX21 GADD45A CYB5B DENND4A CLTA CCDC159 CWF19L1 CD2BP2 CIAO2A CREB3 UQCRFS1 EXO1 GPR85 TCL1B CAV1 ATG16L1 NUCB1 PCNT CENPU SACK1A
NUDT6 KIF18A COQ2 NDUFB6 TRIM4 CARNMT1 RBM23 SLC4A1AP PSEN1 CDKL3 PCF11 RPN2 TCTA CMTR1 TRIT1 RGL1 GBP2 LOC200261 FAM131A CAST PIGK PPOX CSNK1G3 HSDL2 WDFY1
SYT11 UQCC3 RNU4ATAC MIR1181 S100P FSCN1 HDAC8 TMEM205 ZNF271P RTF2 CCDC57 UBR1 RNF145 LOC643387 TRIP6 CEBPG ZNF593 ZNF585B KIAA0232 NF1 LOC100506963 PSMC3IP CGB2 HINT3 HSPE1
MIR423 LOC90834 MINDY4 SUGP2 ZNF263 MAEL CAMKMT DBI SUN3 ALG3 SNORA84 TMEM216 OTUD5 INO80B-WBP1 SMCR8 H2BC13 CATSPERD PAK1 FBXO22 AQP8 PARN GOLPH3L HCFC1R1 SPOP CWC27
KANK4 ADAT2 SMARCAD1 CFAP36 WRNIP1 RNF182 CC2D1B ZNF816-ZNF321P MDC1 GBP1P1 TDRD3 FHIP1B MED30 HDAC3 GALK2 EMG1 PEX13 MGST1 ETV3 MRPL2 CHST11 RAP2B GNB4 ACYP2 GLOD4
LOC647323 CDCA8 AKR1C1 PI4K2A KDM6A CDK2 MBIP TATDN3 PSTPIP2 PRCP ANKRD9 TRAIP LOC100272228 LOC100129196 LOC440356 E4F1 H3C15 SNORA17A IPPK DHPS ZNF155 TP53I3 ARG2 DDX27 RNASE2CP
NUP35 CCR4 DRAM1 PTPA ARHGAP19-SLIT1 NSMCE2 KATNA1 ZNF784 PSEN2 TMEM255A MIR22 FCAMR ACP1 HMGB2 HUS1 INTS12 LOC100505761 FGD4 HNRNPC PSMB4 CHURC1-FNTB PRKN ZNF573 TMEM244 CHD9
FOXA2 MAGOH RND1 DCTPP1 ZDHHC4 RIF1 FAU NSMCE4A TRIP4 GPR108 ZNF774 MYNN USP16 SNORD12C LOC100129716 SAC3D1 TOMM5 TM4SF19-DYNLT2B SHPK H2BC7 SLC7A11 CALHM5 PSMD12 ARHGAP33 SNRPG
URGCP RBBP6 SPHK2 TTC28-AS1 C2orf15 IKZF5 ABCA17P MDH1 FAR2 MCM2 LOC100505681 NUDT3 HLA-DRB5 LINC00467 NDOR1 MRPS31 GDF15 RANBP10 MRPS21 ZNF17 MRPS2 RBM45 CCDC126 SFPQ DOP1A
LOC100507300 HPD JUNB MIR3190 SLC25A44 FASTKD5 CEP57 ZNF283 LMNB1 TCN1 HIKESHI CAB39 SCAMP4 DNMT1 UBASH3A ZNF711 ZNF324B DDA1 TSFM POC1A SKA2 DCP1B MCTS1 CFAP299 LOC100506804
LEO1 PRC1 MTERF1 CLPP ANLN ALDH2 WDR27 INTS9 CNIH4 RPSA2 IRAK4 SAAL1 MRPL17 PRPF19 IFT80 ITM2A DPP3 RNF185 ATP6V1H PRPF38A GFM1 METTL2B BYSL FAR1 RARS2
VPS45 MINDY1 S100A11 CEP152 EIF4G2 GOT1 NCOA5 RTL10 RPS6KB2 TRIAP1 LOC100509575 ALDOA PMPCA PPIG TAKR THUMPD1 PIM2 ZNF805 ZNF195 LOC100270746 FHIT NOLC1 FAM149B1 ATOX1 RBM3
HIRIP3 C4BPA ERG28 PRMT5 ZNF438 SWI5 SRSF6 ZNF714 TMEM203 MYL6 PNPT1 ZNF501 RABEPK YJU2 LDAH MCM10 H3C4 MRPL15 NPAT MIR3178 RPA2 EIF4A3 TMEM33 STAM BRF2
ALG12 RPS4X MIR3692 SNAR-A4 RPL32 HERPUD1 METTL15 GPATCH4 C18ORF21 TXNDC9 CDC27 NPC1 CLPB MIR663A TRUB2 HEATR1 ANAPC13 MXD3 MIR4684 MRPL54 APPBP2 ORC5 SLC25A51 RPL35 MALAT1
ALDH5A1 RPL31 MUC16 PEBP1 GDPGP1 C1RL TSTD2 PRDX5 PCGF1 GUSB DCAF11 HARS1 TRMT6 APOLD1 GALNT11 PAGR1 MRPL49 FBXO38 YKT6 SAP30BP PIGW SFT2D3 RPLP0 CLGN GATA1
GATA2 BUD31 INTU DCTN3 PUS10 ZKSCAN1 ACP2 SZRD1 ITGA5 PRPS1 FCGR2A ADGRD1 TNFAIP1 LOC388553 SEM1 LMAN2 SELENOH SMIM15 ETFDH TP53BP1 TYW3 RIT1 H2BC17 CCDC66 MVK
ADAT1 MED1 BCAS2 C19orf48P UNC45A NCKAP1L CDKN2D USP30 LOC100129917 HMGCL OS9 BATF2 FAM120B DDX1 PCNX4 DEFB1 RBM12B HPCAL4 CASC3 ISG20 ASNSD1 ZNF581 SPATA7 LAPTM4A ANKMY2
CD68 NCR3LG1 EGOT CTDSPL2 ZNF611 ZNF235 PITHD1 MAK16 MSH2 MORN1 PDCD2 SNORD91A STK38 ARL8B TTC14 SMARCAL1 FGF14-IT1 NAPG PLEKHH3 STEEP1 LCMT1 SELENOP AFMID C2orf76 CSDE1
BAK1 ACADVL MIR1207 HMGXB3 FAM216A CYCS STAG3L4 SAMM50 CACUL1 HPYR1 SNORD104 RNF168 LINC00240 SLC30A7 KYAT1 MYBPHL GOLGA6L5P UBE4A EIF2S2 MIR4736 GALNT4 CDHR4 MON1B AK4 DBF4B
SNAR-A7 LOC100129726 PSMD4 RXRA NUDT9 ABCF2 MASTL TUBGCP6 CUEDC2 H2BC9 CYB5D2 SNHG15 ZFYVE1 LOC729668 COX8A SETD4 LAMP2 DNAJB11 FLJ30679 G3BP1 TM4SF19 UBE2D4 MIR639 PMS2P5 GSTA4
MMP19 AKTIP TCEAL8 LOC401109 USP20 DNAJC24 SS18L2 ZC3H12B CRIPT PLPP6 TRIM38 TAC1 HOXB9 SNAR-A11 SERPINC1 EMC10 WASHC3 SMYD3 TBC1D25 CASS4 LZTFL1 TRIM37 PCSK4 MIR4707 BACH2
CES1 SNRPF TBL2 SLC10A1 GRIPAP1 ETV1 NBAS KIF20B ALDH4A1 GNAI3 MFAP1 NIT1 ZNF559-ZNF177 PER2 CFAP68 VNN3P LOC100289511 ZNF121 CCNK STX5 UBE2H OSMR TAF5 PRKRA CENPE
HDAC5 HIVEP2 NCOR1 IRF2BP1 SF3A2 LATS1 ARMC6 P4HB TTC1 MED18 RBMX CHD2 TREM1 IPO11 H4C3 TRIM15 COA1 SDR39U1 TRMT10B FKBPL SPIB RAD23B POLQ SYNPO2 ZBTB11
MIR548Z ST3GAL1 CDIPT KIF18B PARP1 ITFG2 CPSF6 RSL1D1 TRIB1 SHTN1 GTF3C1 POLE3 ERCC2 CRTC2 CDK4 NOL7 API5 CR1L DDX11L2 ZNF222 ZNF100 WDR81 METTL2A CIMAP1C CTU2
MNAT1 ARSK CCNQ NUP58 ADGRG7 RGS18 SUGP1 BCO2 IQCB1 ECE2 DDIT3 FGG CCP110 SEC14L1 CCNB1IP1 FAM32A ZNF638 IZUMO1 KHNYN TBC1D7 MTRFR CINP HMMR MAPK14 EOLA1
SRRM1 PRKAR2A MCL1 ACTN1 GDPD1 PLK3 CNKSR3 DBR1 IKZF4 KNL1 GPAT3 KIAA1143 DHRS1 TECPR2 LOC401397 KANSL3 CREB3L4 MAP1B AARS1 TDP1 E2F2 MGST3 NEAT1 LMBRD2 SLC45A4
LOC100422737 ODAD4 PHOSPHO2 ATIC CFDP1 STEAP3 SLC37A4 ARHGAP22 ALG13 WHAMM PCDHA5 LOH12CR2 KLHL20 POLR1G WDFY3-AS2 CA8 LOC100506649 MIR148B MRPL16 MIR3651 UBR4 CAMTA1 CDK2AP2 MAEA SBDS
DOHH WDR4 RTTN FBXO31 SH2D1A NUP98 MRPS11 XRN1 SPX NBR2 SULT2A1 STAT1 SLC23A1 ZNF284 LOC643770 BTK DKC1 MIR4435-1 ARHGAP24 CHD8 ULBP1 PRKAB1 LGR4 CTNS UBB
TICRR NDRG1 GREB1 RNF32-DT GOLGA4 COMMD2 AATF COQ5 HLA-E PLXNB1 COX7A2L LCLAT1 CXXC1P1 CSAG1 TMUB2 RNASEL BDH2 CIRSR ZNF425 CBLL1 PEX10 IL6R AP2B1 RSBN1L ZSWIM3
H2AC19 CDC26 TTC22 LIG3 RPL3 SEC13 HBS1L EIF4E2 CXCL2 FNBP4 MDP1 MMACHC APLF ZNF740 ATP5PD H1-2 SYVN1 MIR4482 SUMO1 FLJ40852 PMPCB XYLB HOXC13 RPL9 H2BC4
RTL8A RSRC2 FAM227B HYAL3 GYPB ELOVL5 GTPBP10 DTL FARS2 ERBIN KBTBD7 BBX SF3A3 SACM1L SIGLECL1 GFI1B KIAA0825 YOD1 SNAR-G2 ZBTB44 MIRLET7BHG TMEM154 GUSBP2 CCDC82 CECR2
CDC42 MRPS17 DCUN1D3 OXSM COASY TPK1 SRSF11 ARIH2 CARD6 HNRNPF BMS1P4 TMEM170A MOGS FBXO48 U2AF2 LRCH4 SLC35B4 RPL13A SRSF4 ABHD2 TXNL4B LRRC46 EFNB1 BEST1 CRAT
NARS2 PRDX4 LOC100505876 MIR4442 TMEM175 DUSP1 SETD3 TXNDC2 LOC100128675 LOC145783 MED20 SREK1 S100A13 DNAJC16 CCT2 ZNF738 IL1B COPZ1 OAT METTL26 RSRC1 SCNM1 TIGD7 RLF SCFD2
CLOCK RABL2A POC5 TGOLN2 HNRNPU RRP1 UBE2B TMEM222 SPI1 PABIR3 GOLPH3 INCENP TRIM23 LUZP1 MFN1 SGIP1 MIR3653 ALKBH3 ZNF274 BRF1 C4orf46 UBXN2B INO80C LOC554206 CCDC8
MAP1LC3B2 NLRX1 USP8 SLC25A21 ACAD10 NISCH JMY LOC729156 SLC25A16 EPM2AIP1 CDC37 TMEM126A CWF19L2 TET1 ARIH1 DCAF12 HOXB13 NR1H2 QNG1 DYNLT2 AP1AR RIPK2 LOC100505633 FRMD8 AARS2
ZNF331 CAMP RAB20 CEP162 SGPP1 IFT70B RAB14 WASF1 SLC39A13 FAM234A AASDHPPT HAT1 CXCL17 C9orf78 SEC16A DCUN1D5 MDM4 H4C1 CEP20 CFLAR ZNF766 DRG2 SLC8B1 NPM1 NIPSNAP3B
MIR1539 OIP5 DNASE1L3 DRC8 PSAP RCE1 SNX17 ZNF396 CHAC2 DNAJB12 PA2G4 ARHGAP19 SRD5A3 OXNAD1 BDP1 DDX5 LOC100289341 FMO4 PDAP1 PIBF1 CCDC121 CIAO3 PHOSPHO2-KLHL23 MARCHF7 NAPEPLD
BLOC1S3 PXK SUFU GMCL1 CDKAL1 HAX1 TTC27 C19orf53 LIN37 PSMB5 NIPA2 COPB2 COMMD9 MGC16275 ATP2B4 RPL21 ADAM28 COPS2 SKIDA1 RHAG FASTKD3 HNRNPAB FAM135A LOC731779 CDADC1
ESPNP FAM219A KLHL12 RRN3 TIMM17A EEF1AKMT1 ECI1 LAMP1 SEC22B MCM8 CSPP1 XRCC2 ZC3H6 HMG20A PAXBP1-AS1 HIBADH LOC100506776 COX15 ATG2B MRPS7 ATG7 AGA AGO3 MBD4 DCLRE1B
C1orf35 DYNC1LI1 BLM ZNF324 PEAK3 PDRG1 PBDC1 TSG101 THAP1 AKAP8L RBM18 ZNF655 PABPC4 TMCC2 ST7L HM13 MIR3193 TFR2 ECM1 CDKN2C TNFRSF10A-DT JPX VPS9D1 TNFRSF10A TRMO
CNST DHCR7 GABPB1-IT1 NDUFB2 PFDN2 DGCR6 LOC152217 TFAP4 HPF1 GUK1 PPA2 FANCL NR4A3 RPS27 OSER1 KDM5A IL3RA GRPEL1 COX6B1 ZNHIT2 IPO4 ERBB3 ABHD11 HOXB4 RC3H2
PTRH2 EIF4B IPO9 ID1 BAD PDE4A WASH7P OSGIN2 ADAM17 ENY2 SNORD125 SUMF2 SSBP1 C1orf174 LOC151174 H2BC20P LIPG LOC100132707 H2BC18 ACOT7 CMAHP AURKB CHMP4C RPS26 ZNF181
CD274 TEKT1 CCDC90B SNAR-A5 PFN1 LMBR1L ALOXE3 GIN1 USPL1 MRPL18 PSMA3-AS1 SYDE2 MIR142 YBEY ITSN2 C2CD5 SKA3 TMEM208 AZI2 SLC9C2 PSMD8 CRELD1 OXR1 DCDC1 EIF2AK1
LOC100499484 LIAS CETN2 LYAR JRKL MIB2 CIRBP PHACTR4 CCDC163 TOMM20 SNAI1 RBM7 TSC2 TMEM87B POP4 IFT20 TPRA1 U2AF1 SLF2 RBP5 LOC100506844 ARHGAP15 LINC00200 NDUFA8 OGG1
GPAM SLC25A37 MS4A3 CFAP57 TBC1D22B ZC2HC1A RNF114 PRMT9 VAT1 IDS IFNGR1 CARS1 ECD CLSTN3 CTSC TSLIG2 MAP1LC3B RPL23 GON4L FBXO32 HEBP1 AASDH DDX20 H2AC6 DNAJC9-AS1
ZNF616 H4C9 DCK TLR9 MST1 ALG10 TERC NSRP1 TRIM33 PSMB1 GAR1 OGA PCLAF SLC35D1 SYNJ1 ZBTB43 HLCS FLYWCH2 STAG1 GARS1 TERF1 SLC25A40 RHPN1 HAUS5 ATP5ME
ACTL6A MIR4706 PGM2L1 HAUS4 TBL1X MIR1908 PRELID2 PYCR1 TTLL4 EEF1A1 ZNF669 ACAP3 EXOSC8 PAPOLA SNAR-A14 SPRTN CCDC47 MAP3K1 KRT17 ZNF718 MRPL55 GHITM NABP2 RABIF MIR592
EIF3I ARID4A PHTF2 CSTF1 SCAF11 CENPH CACYBP ZNF543 C11orf24 ZNF254 LOC253039 MAGT1 MRPL19 NUDT21 TSLIG3A HAUS2 TFB2M BST2 GBA1 PFAS YIF1B LONRF1 SEC11A LDHA OOEP
PCBP1-AS1 KNG1 EXOSC4 CFL1P1 NOL10 SPNS3 MORN5 PPIF SNAR-A8 TMEM147 GORASP2 SNX5 LOC148709 H2AC8 SS18 ADGRE1 ARMC1 OR2S2 MCCC1 TRIM56 PUM1 DENND6A ALKBH5 MOSPD3 NSL1
CASP9 PRKRIP1 PPID C5orf15 ERI1 APBB3 TAF9 UNKL COLGALT2 GPR180 FYN LANCL1 USP36 TOR1A THADA C10orf88 RNF32 CIPC RNU11 VPS13B CEP19 LOC648691 USP3 GCDH FAM185A
SSX6P CYP27B1 ARMC8 LOC339926 CABLES2 C9orf72 SDF4 KANSL2 SH2D2A TRAPPC6A TTC5 RPL36A-HNRNPH2 ANKRD13C-DT PRMT3 PSMD3 TIMM13 ZNF414 LOC285456 NFKBIL1 KDM4D MRM3 APH1A AMZ2P1 ZEB1 UBL7
TMEM167B WDR33 HAUS3 UBN2 RPL37A CLCN3 GULP1 TSPAN16 CENPL KPNA4 C1orf50 FRYL MOSPD2 NDUFB11 FOXL2 SDAD1 WASHC5 SMG7-AS1 IL18RAP C1D SEPTIN7P2 CHCHD3 GPR19 REV3L MRPL38
ZNF436-AS1 MIR4741 SKIL CSNK1D RPL23A HCG11 LAMTOR4 SKP2 HNRNPUL1 STXBP2 ZNF574 ZCCHC10 FABP5P3 IKZF1 SLC34A2 H2AC13 APBA3 ZNF808 GLYR1 PRECSIT NAA80 INPP5B EIF3D CITED2 SLC38A9
PIGG DLX1 ADCY10 ACOT13 YME1L1 KCTD20 PARD6B MTMR4 NDUFA13 IGF1 LOC100507564 CMSS1 CRISP3 ENOX2 WDR6 KCTD5 DDX21 SGO2 DAAM1 KDM3A WIPI1 MIR181A2HG SEPHS2 NUSAP1 ZNF423
SERPINB1 HILPDA ZNF136 HSD17B7 OPA1 FBXL13 HK1 MAP4 IST1 DARS2 CYB5R4 AGK EVI5 NEIL3 LDLR SNORD25 CSRNP2 LOC100507266 ZNF566 SNAR-A6 MED8 PGBD4 HNRNPK ZNF384 TIMM29
NUFIP1 VPS37C HTT CCT3 HSPE1-MOB4 ZNF175 PDGFRA MAP3K7 ZKSCAN5 C2CD2L CHAC1 CCT4 IFT122 RPL26 LRRC57 MTHFSD WSCD2 UQCR10 ABCG1 HEATR5B GOLGA2 DPH3 VPS4B PITRM1 SNRPA1
IRGC TRMT1 PRAME MIR3928 ZNF778 EPB41 MPZL3 KRR1 PLRG1 ING4 COX18 EBPL ZNF700 CHSY1 SETMAR CSKMT NME1-NME2 CHURC1 PIGC SKA1 ZNF367 NME1 SLF1 GTF2H2B MIEF1
EXOSC10 ZBTB49 ZNF429 PMS2 AP3B2 THAP3 CCDC191 YTHDC2 C1orf74 GATC IDI1 RFC1 NSDHL GNB1L DDX10 CWC15 KMT5A UBE2S ZNF75A DEPDC4 EHD2 NECAP1 USP35 CHTOP ARPC4-TTLL3
MIR17HG TBCCD1 LOC100288069 CCNDBP1 CNPY2 TMEM140 OAZ1 PTP4A1 TCTN1 BIRC2 COPB1 AP2M1 FAM53C SCD FLJ13224 H3C12 KXD1 RPS19BP1 ANXA1 SNHG7 MAFF ELP3 GPR84 TIMM10 ASH2L
ATP6V1G2 PRDM10 S100A14 LINC01547 EXOC8 TDP2 TMX4 UQCRC2 RPL35A BZW2 ARID5B TMBIM1 RAB33B XRCC4 FOXL2NB YIPF5 DAB1 DDX18 POLR2K ZC3HAV1 YARS1 LSS CPEB3 TPH1 PACRGL
LOC100505783 ADAM9 DBNL HLTF CXCL8 ZNRF2 NSFL1C CDC20 ARL3 TBC1D22A SAR1B VPS36 H4C8 UNC79 TMEM128 ETFRF1 EID2 TPT1 PRPF4 CTSZ CNN1 LRG1 IFITM2 HDAC11 RRM1
RPTOR DNAJB9 NOM1 PLPBP SEMA3C UBA6-DT TK2 CHIC2 RPRD1A RILPL2 TMEM101 MXD1 SNHG20 VPS37B RSL24D1 BEX2 MIR4754 NR2C2AP DLD C9orf43 EARS2 DUSP10 H2AC18 TECR ZNF394
LOC100128822 LOC100505648 KRABD5 TMUB1 ZNF230 TPH2 COMTD1 PCK1 RNF11 ZNF785 MAP4K5 MIR3649 PRR13 DIRAS3 GTF2H1 RPP38 UBOX5 TXNDC12 GCC1 CENPQ LINC01551 SLC39A10 UTP14A HLF SLC35A5
RANGRF LOC256880 ANP32B ST7-AS1 TSEN15 HARS2 TMEM198 EIF5A2 CHMP2A ACCS F8 NSMF TGS1 ASL MTO1 ALG8 LOC401980 SP8 DDIT4 SMC1A MRPL46 NFAT5 LOC257358 PCBP2 KLC1
SH3GLB1 PSMA5 TSNAX-DISC1 ATF4 RWDD1 TMC7 LOC731275 GUSBP11 UFSP2 IRS2 SHC1 SNAPC2 CLDN12 ABCA11P NCBP2 CYSTM1 PNN MR1 PSMG1 HDLBP LIG4 IL6 SYCP2L COG7 DUSP19
MFSD8 SNHG11 ZNF189 FNTB H2BC26 ARFGAP1 CD164 WRAP53 LMTK3 ZNF767P LDHB SLC30A9 UBLCP1 TLE3 LTV1 MIR3648-1 TMEM209 RPS19 CHCHD5 ETF1 NADK2 PXT1 WDCP TRIM5 ATP6V1D
RPN1 DPH2 CCAR2 HEBP2 CALCRL APOOL NSUN5 TNFAIP6 NSMCE3 MARS1 RAMAC LOC100128788 NFE2L2 RPL10A NRARP ABCE1 MED28 SLC25A33 SERINC3 COG8 GALM DNM2 ACTR3 IMPDH2 RPL6
IRF2BPL SPRY4 EPC1 SF3B5 HEPH MINPP1 CIAO1 MUL1 PCDHGA2 ZNF451 DYNC2H1 UQCC6 LOC286367 DYRK3 CCNL1 RFX4 LOC440117 TMEM43 UBE2J1 LENG1 ATP5PO SCYL3 TRAPPC14 SDHB ZNF641
HAS2-AS1 IFT81 NDUFV1 AKT1S1 CD46 LMTK2 OCEL1 RARA OBI1 WDPCP TNFSF13B DGUOK LPXN DUS3L ZNF681 ELP4 C1orf52 CDC25C NDUFAF7 RSU1 DDRGK1 BPNT1 SLC39A11 RBM41 GLG1
THSD1P1 CLCC1 ORC1 MIR3184 ACD HES4 GLIPR1 POLG FBXO3 RAB7A SIL1 TLN1 C11orf71 IPO13 AHCYL2 CHAF1A RMI1 APOBR SENP7 MRPL50 RB1CC1 CYP4V2 POP7 EIF5B LRRC40
CTDP1 ANKRD31 CDCA2 ATF2 KLHDC1 DNTTIP1 LYPLA1 EAF2 PUS7L METTL14 DPM3 IFNAR1 EMC3 TNFRSF10B PNRC2 MLF1 LOC283050 PPIB VTRNA2-1 LOC100506233 MIR3191 SRSF10 KRABD4 LOC157273 ZNF586
POFUT2 SACK1D ENTPD4 CEBPZ ZRANB2-AS1 C18orf32 RNF166 CPSF1 ALG2 CCPG1 BACC1 BCRP2 NBR1 TP53RK H2AC15 EXOSC1 WDR64 FMC1 SERPINB8 MIR138-2 SMARCD1 TNPO1 PNKD LOC100192204 EFTUD2
SRFBP1 RPL30 LSM12 HERPUD2 MRPS16 RCC1L GEMIN7 FBXO34 OMA1 SNHG32 NOL11 AGBL3 MKRN2 MOCS3 FAM167A SEC62 FEM1C CCNG2 MIR1307 ALG10B PMAIP1 HBB LOC150197 ZEB1-AS1 TCTN2
ESYT1 FFAR4 RAD1 CLNS1A KNSTRN RNF138 TBL3 TCTN3 SLC33A1 RBBP8 PRG2 TMEM139 LARS2 CHMP2B SFXN5 PARD6A SCRN3 TMEM167A DNAJC2 XRCC5 AMACR FAM76A TMEM68 PAFAH2 ZNF276
TSC22D4 TAL1 PRDM1 SMAD6 ACADSB AIRIM DDX49 LOC100507462 EID1 MAGEA12 DDX55 LOC100506305 TM9SF1 YIF1A NUP214 DGAT2 LIPT1 CWC25 SOCS4 TRMT10A CAB39L ZNF510 GALE RRS1 MIR3687
PLEKHF2 FYRD1 FCF1 DNAI7 AGER RABGGTB TSPAN31 OGDH TRUB1 SNAR-A10 CTR9 LOC100128098 FANCB RARB RSRP1 SNORA71E AMZ2 BRAF VPS50 NAT14 SDHAF1 TINF2 CDC42SE1 ESCO1 PRKCSH
ZNF678 ZNF426 PDZD9 LRIF1 H2AZ1 PABPC1 P4HTM MTRNR2L8 VTRNA1-2 FAM177A1 RPL34 RPL36A GTF3C3 KRT19 NCEH1 SAFB CDCP2 PLAUR ALKBH8 LOC338739 ECH1 INTS3 WDR41 PKNOX1 ABT1
DUSP23 GLRA1 ZNF576 VKORC1 PSMB3 SERPINF1 WDHD1 LARS1 TOP1 STAT2 SOCS2 SNORD16 CCDC9B BUD23 MMAB NUTF2 GBP3 MEFV KIF4A FARSA IER2 CCDC181 TBC1D13 CLDN24 LOC100190939
LOC100131564 NDUFS4 MIR4757 UBE2T SWT1 TMEM230 BPGM RBM22 LOC286238 PIGF ZNF337 RBM39 CRNDE RFESD NCOA7 PHKB COX7B NUMB CCND2 TOM1L2 NAF1 LOC400027 CLTB HEPHL1 PDCD11
SHF MARCHF3 CDC7 HINT1 BEX4 H2BC8 MIR4738 ZNF14 FYCO1 TRPS1 SENP2 C4orf33 TMEM59 SPATC1L RPRD2 CCDC28A ABHD13 TMEM268 CDS2 LOC90784 PHGDH ANKRD2 SUPT7L LOC284801 SNAI2
LOC100128164 AZIN1 ABLIM2 SNRNP40 MRPL30 GTF2IRD2B REEP4 RSPH14 PJA1 PRDM10-DT TYW1 DNAJA3 BOD1L1 PRPF38B PSMC5 AMN1 LOC644714 C2orf42 CLSPN RPL41 BMF ZNF671 TRPM7 AFF4 SMG8
POLR3B SIRT4 PTRH1 NSUN6 IFT52 LOC339874 OSCAR NRDC NTHL1 HSF2BP ZNF561 KPNB1 NGLY1 CRLS1 CISD1 RWDD3

Gene set: CEBPB K562 hg19
